Organism: Mus musculus
Source: Enrichr library Allen Brain Atlas
Set type: genes expressed above or below the brain average in a brain structure
Resource: http://www.brain-map.org/

Up-regulated or higher (301):
Aanat, Abca1, Adamts14, Adamts3, Agtr2, Akap14, Alg14, Anxa9, Apol8, Aqp1, Asah2, Asb17, Atf1, Atg2a, Atp6v1g3, Batf, Bcas1, Bche, Bcl2, Brs3, Btnl9, C16ORF54, C18ORF8, C1ORF158, C2cd2,
C3ORF17, C3ORF20, C3ORF62, C4ORF51, C5ar1, C9ORF173, Cables2, Caprin2, Cc2d1b, Ccdc121, Ccdc126, Ccdc38, Ccdc42, Cdkl1, Cdr2l, Cdx4, Cep152, Cfap70, Chpf, Chst3, Cidec, Cklf, Cldn2, Clec4n, Cmc1,
Ccr4, Coq10a, Cpvl, Crygn, Cxxc4, Cyp7a1, Dach2, Ddx49, Ddx52, Ddx59, Dio1, Dis3, Dmp1, Dmrt3, Drc2, Eci2, Eef1akmt2, Elmod2, Emx2, Erich1, Esrrb, Esrrg, Ezr, Fam185a, Fanci,
Fancm, Fbxo24, Fbxo40, Fbxo5, Fbxw10, Fchsd2, Fermt3, Fes, Fgd1, Fgf16, Fmo3, Gata1, Gcsh, Gem, Gga3, Ggct, Ggps1, Gimap1-gimap5, Gltpd2, Glud1, Gmnn, Gmpr, Gne, Gpr107, Gpr183,
Grin2d, Gsdmd, Guca2a, H1f6, Hat1, Hccs, Hdhd3, Helq, Hhatl, Hibch, Hmcn1, Hmgxb4, Hnf1a, Hpdl, Igsf10, Il13ra2, Il1a, Il7, Ing3, Ino80d, Itga2, Itga9, Itgax, Itgb1bp2, Itpr2,
Jkamp, Kcnj1, Kcnj13, Kcnrg, Kctd8, Kera, KIAA1407, KIAA1919, Kifc3, Sco1, Klhl8, Klk14, Krt73, Kyat3, Lgals2, Limd1, Lipe, Lipt2, LOC101928991, Lpcat2, Lrba, Lrr1, Lrrc26, Lrrc3c, Lrrc43,
Lsm3, Lyz1, Lyzl6, Mafk, MAGEA11, Mbnl1, Mcf2, Mep1b, Mgmt, Mipol1, Mmp2, Mrpl10, Mrpl22, Mrpl46, Mrpl47, Mrpl52, Mrpl54, Mrps11, Mrps2, Ms4a5, Myo6, Naalad2, Ncr1, Neurog3, Nhlrc1,
Nhs, Nif3l1, Ninj1, Nipbl, Nlrc3, Nod1, Npb, Nr2e1, Nrg3, Nrm, Nt5c1a, Nudt7, Ocel1, Odf1, Ogdhl, Ooep, Or10w1, Or13g1, Osbpl7, Osm, Ovch2, P2ry2, Pals1, Parp2, Pcyox1l,
Pde12, Pemt, Pgm5, Phox2b, Pigg, Pjvk, Plcd4, Plekha8, Plpp5, Pnpt1, Pom121l2, Ppig, Ppl, Prmt3, Ptger1, Pth, Pyroxd2, Qrsl1, Qtrt2, Rad1, Rassf6, Rbak, Rel, Riiad1, Rassf4,
Rinl, Rlim, Rpgrip1l, Rpp14, Rragb, Rxfp2, S100a13, Sall4, Saxo6, Scarf2, Sec31a, Sele, Senp5, Sftpc, Shisal2b, Shroom4, SIGLEC8, Six6, Slc24a5, Slc27a2, Slc28a1, Slc29a2, Slc44a1, Smad6, Sox11,
Sp7, Spag6, Spata21, Spr, Sprr3, Ssbp1, Stard9, Steap1, Stk24, Stk31, Syt3, Tal2, Tas1r1, TAS2R1, Tbc1d2b, Tet3, Tff3, Timm8a1, Tmem126b, Tmem207, Tmem80, Tmem86b, Tnfaip3, TP53BP2, Trex2,
Trim72, Trmu, Tsen15, Tspan12, Ttk, Ttc9c, Tyms, Tyw2, Ubr1, Ufd1, Unc5cl, Usp8, Vgll1, Wdr59, Wdr81, Wtap, Zcchc4, Zdhhc1, Zdhhc3, Zfp354b, Zfp367, Zfp511, Zmat1, ZNF444, ZNF449,
ZNF454

Down-regulated or lower (300):
Fbxl16, Spata2, Sergef, Il22ra1, Lipc, Cdh8, Marveld1, Osgep, Ramp1, Npy, Celf4, Zfp667, Trpm6, Rad51ap1, Nxph3, Actl7b, C1QTNF9B, Alg9, Enox1, Slc33a2, Gria1, Nck2, Krt81, Nt5dc3, Nox4,
Med7, Celf5, Nlgn3, Dcaf7, Rflnb, Slc14a2, Astn1, Txndc12, Srpx, Lhfpl2, Slc12a7, Tmem91, KIAA1211L, Slc66a1, Akr1b10, Mcfd2, Lyplal1, Gabrb1, Il10rb, Eddm3b, Slc25a38, Tfap2d, Lctl, Macroh2a1, Unc5d,
Tgfb1i1, Pde1a, Cpne7, Cdh11, Retreg2, Sgsm2, Tmem109, Irf7, Eef1b2, Adra2b, Ncoa5, Nnat, Tmem119, Tnfaip8l3, Vps33a, Eif4ebp1, Rfx3, Casd1, Tspan10, Unk, Calhm5, ZNF778, Celf2, Etv5, Spint1,
Grik5, Fam120c, Tmem183a, Scn2a, Mycbpap, Snai2, Itga11, Stx1a, Parp8, Kcnb1, Dapk1, Itm2c, Uqcrq, Cxadr, Cdk5r1, Prr9, Oaf, Bdnf, Gap43, Igsf8, Cryl1, Sar1a, Kcnj2, Pprc1, Fah,
Garnl3, Fxn, Slco2a1, Mpo, Exoc6, Prkar2b, Taf12, C1qc, Gsto2, Lrrc3b, Psd, Lcn6, Atp11b, KIAA1024L, Lix1, Dapk2, Psme1, Ly6h, Dagla, Syt1, Foxf2, Dnase1, Chd1l, C4ORF29, Nupr1,
Cpa1, Chd3, Cacna2d1, Cnga4, Serpinb13, Pamr1, Ccnd1, Dclre1b, Amn, Rapgefl1, Calb1, Rasal1, Crebzf, Rhbdl1, Ap3m2, Cimap1a, Gprin1, Jph4, Rims3, Unc93a, Rnf2, Herc1, Sfpq, Ncor1, Rbm4b,
Cldn8, Prkg2, Rhcg, Pcsk1, Twf2, Atp2b4, Dscam, Arpp21, Armc5, Tent5b, Grm7, Cxcl13, Il13ra1, Dcaf12l2, Anks4b, Pes1, Zfp608, Ptpru, Aknad1, Hpca, Pnrc2, Mmp17, Slc36a2, Crip1, Matn4,
Hspa1l, Nell2, Prrc2b, Rgma, Stmn1, Snrnp70, Vgf, Scn3b, Zfp354a, Maob, Hpcal4, Slc2a13, Rassf1, Fos, Zfp207, Reg3g, Htr1a, Sirpa, Myt1l, Slc6a7, Pdzd4, Pcdhga12, Sh3gl3, Aadac, Susd5,
ZNF7, Cpsf7, Ppic, Sltm, Crabp2, Fbxl19, Scn3a, Dlk2, Igfbp1, Dgkg, Prr12, Vamp2, Ldha, Nedd8, Nktr, Sbf2, Nr2f2, Ltk, Il34, Kri1, CYP21A2, Snx33, Slc35a1, Tmem53, Boll,
Pde4b, Rfc4, COMMD3-BMI1, Peli1, Llgl2, Gnat2, Eif4enif1, Ttyh3, Fcer2a, Igfbpl1, Ciao3, Nxph2, Flrt3, Zmym3, Grin3b, Cpne5, Col25a1, C1ORF95, Thap1, Hnrnpu, Osbpl3, Gpr26, Dmbt1, Clybl, Nos3,
Sez6l, Actn2, Bex4, Kdm4b, Rtn4rl1, Kcng3, Pcdh18, Fmo1, Camk2b, Rasl11a, Syt10, Mpzl1, Hyal1, Camk2a, Vps11, ZNF644, Dlx6, ZNF780A, Synpr, Gabra4, Pou5f1, Sectm1b, Rnase13, Mansc1, Disp3,
Ca4, Tecpr1, Ugt2a2, Lratd1, Agap2, Pcdha11, Nedd4l, Cbx7, Eif5a, Hook1, LOC728392, Ppef2, Poglut2, Kcnt2, Mcm3, Ccn4, Anxa13, Arf3, Cacna1e, Lrriq4, Cst11, Foxj2, Rps2, Rps21, Fbp2

Gene set: mantle zone of r3Ve
